Organism: Homo sapiens
Source: Enrichr library Rummagene signatures
Set type: gene sets mined from supplementary tables of open-access papers
Resource: https://rummagene.com/

Labelled down (13):
SP8 NME2P1 NME2 MITD1 ANP32B GPC4 EIF1AX NUP43 ZDHHC12 EIF1AY ALYREF KDM2B NME1-NME2

Gene list: PMC3145766-pone.0022856.s007.xlsx-Down-reg-overrep-bp-BINGO-Unnamed 87
Study: PMC3145766
